H3K4me1 T-cell acute lymphoblastic leukemia hg19
Homo sapiens, Enrichr library ENCODE Histone Modifications 2015

Set type: genes marked by a histone modification in a cell type, from ChIP-seq
Resource: http://genome.ucsc.edu/ENCODE/downloads.html

Genes (2000):
HCN3, SYN1, ERCC6, GPX5, CAMKK1, PSPC1, MFF, ZSCAN12P1, POLR3G, CEP43, PHOSPHO2-KLHL23, PDHX, LOC729506, LOC283050, TMEM185B, ZNF181, CRYZ, FAM216A, TMEM17, ST20-AS1, LOC100131067, ROGDI, GPR162, PLXNB3, KIAA0319,
DAPK3, LOC100130890, RCC1L, BMP8A, NEIL2, SNORD45B, NECTIN2, ABCD2, PGAP6, CMAS, IFRD1, FAM222A, DNAJC28, HACD2, ZNF638, MPV17L2, TMEM186, UBL3, IPO13, DMAC2L, WDR18, SPRY3, MTX1, OSGEPL1, CH25H,
SLC12A5, LOC643037, RAET1G, PRKCE, EXD2, APLNR, TERT, INPP5K, C9orf50, MIR4470, ZNF702P, MIR4766, HERC6, RSPH1, ZNF687, ZNF704, IL6ST, LOC554206, PCOTH, PEX7, CTSA, ING4, SLC9A7, SDSL, HYCC2,
LGALS9, PABPC1L, UCP2, TSSK6, IL6, PRKACA, PRL, RAB35, APLP1, SLC7A5P1, ZNF467, SLC12A6, LOC100506810, ZBTB40, RND2, NHERF1, KRIT1, NOL3, ACSM3, MS4A1, COA4, SQOR, PDE4A, CALCRL, KLHL22,
ZNF252P, TMEM221, BAZ2A, MIR106B, C8G, FOXD2, EFHD1, BATF, FOXD2-AS1, PML, PXN, LRFN4, ZNF843, SLC75A1, SIRPB1, GANAB, TMSB4Y, AANAT, ZBTB7C, SLC30A5, TOB1, DNAAF8, NOM1, PTP4A1, LYRM2,
MIR301A, STK3, POLR2L, LINC01512, SRM, OXSM, SIX5, ZNF652, GPR18, ITGB3, GAB1, ODF2, ALKBH7, TTLL6, TEPSIN, TMEM250, SPATA24, RBAK, SLC25A35, MMAB, MIR599, MAP4K1, HTRA2, RNF13, NDUFA11,
LSP1, ZNF814, PRRG4, APBA3, COQ10B, LRRC34, ZNF496, TLR5, WDR13, MIR3197, NPHP1, MAF1, SNORD26, CYP4V2, C10orf88, FAM169A, TOMM70, LSM12, SPECC1, GRAMD1A, DEFB4A, NDUFB7, ANKRD42, ACAT1, CD79B,
TM7SF3, GTF2H1, LOC285972, RSL1D1, BUD23, ERCC8, HID1, PPAN-P2RY11, LOC284801, CDR2L, MERTK, GOLGB1, FAHD1, ICAM1, DNMT1, TMEM141, KPTN, APEH, NR2C2AP, TBATA, SLC37A3, TBCEL, RWDD4, OSGIN1, EXPH5,
DYNC2H1, DOCK9, EEF1AKMT3, LOC286442, LHPP, VMA21, PRR19, CACFD1, NPL, PDCL, KIF7, LOC389634, CHRNA6, ALDH5A1, DDX51, RAMP2, CUL5, DERL3, SLAMF6, MGC16703, RAB9B, ACE, TGIF2-RAB5IF, LOC402160, ZNHIT2,
FLT3, LOC100132774, LOC100130557, LIPT1, CHRNE, C22orf46P, TMEM231, BRD9, GLMN, RPS6KA2, EHD3, TTLL11, MRPL47, HSD11B1, LOC100306951, MIR323B, HECW2, NQO1, SLC52A2, LOC63930, ZMAT1, MYCBP, DPY19L3, PHOSPHO2, CLDN7,
MIR4536-1, HAR1B, IDUA, EIF3I, HERC5, ZNF703, NTN4, ALG2, PLBD2, SOCS2, SNORD110, RAB20, MRPL4, KIF26B, DVL2, TNS2, CFAP68, LOC100505478, SLC25A23, SPHAR, CYFIP1, TRIP13, PRKAR1B, ECHDC2, ABCG1,
LOC643650, ZNF517, FAM89B, LOC93622, NAPRT, MIR4733, CELSR2, SDHD, CDCA3, DNAJC12, SIRT2, CCNC, ZNF763, GNAS, GMEB1, TRIM38, ZNG1E, ZNF500, GLIPR2, MRPS12, ZFAND1, DHRS4, ELK4, SH3BGR, MRPS7,
VWA5A, MIR4779, PDRG1, IFI30, GPCPD1, IGHMBP2, DISP3, FAM53A, HCCAT5, ZNF777, KDM3B, SNORA26, SH2D3A, CLEC4A, LUZP1, BACE2, DOCK7, HYAL3, SYF2, NIBAN1, NLE1, ARFIP2, SNORD1B, JAK3, CATSPERE,
SEPTIN3, FHL1, SLC37A4, ZNF41, KIAA0513, ST3GAL3, ENHO, IL23A, TECPR2, PPP2CB, AASDH, GGA1, MRPL22, UBE3B, URGCP, DACH1, GNAI3, MYSM1, TTI2, RO60, COMTD1, RPL29, LINC02694, DAPL1, HRAS,
SNTA1, CHAC1, TGIF2LY, SNORD65, MIR3667HG, BTBD8, IFT57, MARCHF8, RBM8A, PDZD9, SULT1B1, IL18BP, DISP2, SUSD4, FSBP, NAT14, XAB2, MEAK7, SLC35E4, CPED1, LOC729609, DRC7, FREM3, MIR4727, TNFSF15,
S100B, GRAMD1C, WARS2, TRAM1L1, QTRT1, CROCC, DGKA, IFIT1, IL2RA, TUBB2A, C1R, RRP15, IL18RAP, TTC39B, TMEM143, LOC100131193, CAMK2D, BPHL, MED8, BLVRB, WDR19, TLR10, TMEM234, BRF1, SLC16A14,
CELF5, LOC100287036, ULBP1, BCO1, UBE2V2, RPP14, CPA6, ARHGAP22, KCNK17, PECR, SHKBP1, BEX4, GSTM2, S100A10, SNORA64, PTCH2, ZSCAN22, LOC100130231, IL12B, SNX10, TTLL1, LOC642236, ZNF518A, PTMS, IL9R,
DNAJC1, COX19, SNORD100, INA, XPC, FN1, LOC387895, LOC401397, ETNPPL, RSPH3, RIMS3, NFE2, MAPK11, SPRYD7, CAST, IER3IP1, NFKBIB, NOC4L, NCAPD2, USP51, HTR2A, GINM1, LIG1, PHC3, CIAO1,
CDK19, ZNF627, EIF2D, SMCO4, MIR1184-2, PROSER2, UQCRC1, SYP, FADS3, PIGL, SLC38A9, EIF2A, UQCRC2, VCL, SNUPN, HEXB, SPCS1, EFHC1, METTL16, RPS27A, CCDC39, TMEM214, CSTPP1, DENND5B, RPAP2,
FER, COPE, PLA2G4C, IL2RB, C4orf36, OASL, CCDC88B, APIP, ACTRT3, FAM131B, CRTC1, PYGL, ACBD4, ADNP2, TFEB, MIR3684, ACTR1A, LOC100507589, GNAZ, LINC00173, LOC730668, SNAI1, LINC02693, HYPK, SECISBP2,
MYOF, PSMD5, FGD3, HAUS7, CD3D, GAS2L1, ACAP1, PPP4R1L, FMO5, DNAJC3, CHMP5, SLC25A42, PUS3, FPGT, CADM4, AMIGO1, STON1, ANXA2R, MIR4651, PLOD1, EMID1, FAM162A, CRIP2, ZIK1, CCR1,
ZNF75A, COX16, EPAS1, B9D2, METTL1, ZNF225, TNFRSF14, JOSD2, NEURL4, INTS5, GRN, COMMD10, NMRAL1, BACE1, RDM1, PHOSPHO1, ABTB1, LOC727710, LIMS2, EFNA1, CATSPERG, NPDC1, PRKACB, RHOV, C1orf220,
L3MBTL2, EFNA4, CINP, PSMC2, AFF4, KBTBD4, CASC3, SNURF, ZNF354A, MGAT5B, DUS2, TOP1P2, SFMBT2, KLHL36, IPO7, CTSG, ATXN7L3, MLH3, CNIH4, BCL2A1, LTO1, WFDC3, RPF2, ABTB2, CASKIN2,
CLCN3, NDUFB5, TMEM219, FAM222B, PSTPIP1, CIMIP6, MIR4312, CD63, ZNRF2, NGLY1, COPS8, GAL3ST4, RPN1, NEURL1B, PPBPP2, TDRG1, NLN, CCDC149, TRAF5, POLR2D, EIF4G1, DDX60, DPY19L2P3, CYB561A3, RBIS,
LOC100505681, ATP6V0E1, MSANTD3, RASA4CP, PCED1B, FIBP, BCRP2, LIN52, STX4, TBC1D16, ANKIB1, CFAP119, ZMYM3, PPP4R4, EPB41L4A-AS1, EXOSC5, ARMC9, ST6GALNAC4, PRKAR2B, ARL1, HR, DNAAF11, SCP2, ISM1, BEST1,
TIMM8B, MIR539, C14orf119, MIR3180-4, TRPC1, SPOCD1, DTX4, SZT2, TBC1D2, P2RY14, BCL6, FRRS1, ZNF395, RNU11, GTF2E1, TRANK1, ZNF77, LOC284440, RSPH4A, ZNF430, PLK2, RETNLB, CLIC2, C1QTNF1, POM121C,
ARHGAP45, SRGN, LOC100505658, RNF216P1, RPP40, YIF1A, LINC00526, INE1, C11orf68, KCNA2, RPL26L1, HCCS, SGSM3, NDUFS8, LOC286367, EFCAB13, AP3S2, LOC285375, SLC45A3, MMACHC, SLC44A2, NECAP2, AVPI1, LOC100616668, GDE1,
UGDH, COL5A1, NPPC, ASB9, IFNGR2, C19orf48P, SLIT1, STAR, FYTTD1, SAMM50, ZNF575, ADGRE2, CYTH4, RAB22A, COQ6, LAX1, PCSK4, SEPTIN9, BAZ2B, APH1A, TRIM5, TAFA2, GCC1, SDHC, SCARNA15,
CCNO, EFR3B, RFESD, DNAH14, USE1, EMC8, PMPCA, SEC61B, FAM220A, CCDC171, NINL, TMEM169, KATNAL2, FBXO32, OGDHL, SPINK2, LRRC70, PSMD13, SNORD105, ZFP69B, DNMT3A, CTLA4, SREBF1, PICALM, SIKE1,
DENND1C, RNF8, SLC16A3, BEX3, ZNF614, CLEC12A, MGA, NDUFAF2, SNORD46, HINFP, TRMT6, OPLAH, OBSL1, TMEM237, RBM3, CCDC159, GBGT1, OSCP1, USP16, MS4A15, MPZL3, MAK, AKAP5, METTL27, MTMR14,
ZHX1, EIF2AK1, EID2B, MAPKAPK5-AS1, USP40, C6orf118, LOC729852, CERT1, LOC100505761, ZNF668, PIF1, USP2, ZBTB8A, MIR1184-1, GPR180, TBCK, MRNIP, HMGB3P1, LRRFIP2, WDCP, SLC2A12, RBM23, SNRPD1, SNRNP70, GBP1P1,
AMOTL2, SLC26A2, HEBP2, LINC02913, FAM8A1, H4C3, TUBA1B, LOC100379224, SRRM3, UBL5, KRTAP12-3, RUSC1-AS1, ZNF408, FXN, TRMT112, ISY1-RAB43, LOXL4, LOC100289561, TAX1BP1, HEXIM2, NQO2, C1RL, ZNF283, LOC155060, CFAP36,
BCDIN3D, CFP, RCE1, CA13, SNORA71B, CPNE1, GPR171, ERI2, CFAP52, RBM18, C12orf57, SAP30, LOC100130992, ZNF853, IFT27, DRAP1, PC, MIR4278, DNAJC30, ZNG1C, FSCN1, KIF20A, GYPE, ERBB2, SCRIB,
BCAT1, POR, DNAJC27, TMEM177, NR2F1, FRMPD2, MAGED2, GPN3, TLR1, MRGBP, CHURC1-FNTB, PHF5A, MFSD8, RPL36, FANCA, SCRN3, WNT10A, VPS37C, ZNF584, PIM2, SELENOM, JKAMP, ASPH, SNAP23, VPS35L,
DIXDC1, CTSK, ELP2, MRRF, CAMKV, SLC16A2, JADE3, LOC648691, ATPAF1, CLYBL, HSD17B10, UBE2O, CAPS2, MAF, MIR4795, RIOK3, SRGAP3, LOC728392, TUBB4A, TSKU, EPHB1, ASH2L, SLC1A3, DOC2A, SYTL3,
BROX, NIPSNAP1, OSBPL9, TRIM6, SH2D5, ZNF738, C20orf96, MNT, PPP2R5B, CARMIL3, MIR759, MORN5, ZNF576, MIR1184-3, ZC3H12D, MIR3913-2, GPX4, LOXL3, CHCHD2, SLC9C2, LY6E, C11orf91, MPV17, ERP29, GPR19,
PARP8, PRR7, ENTR1, MIR3909, RAB27B, EMD, SMARCC2, CXCR1, CRISPLD2, TPM2, BIK, KLHL32, LRFN3, RNF181, MED12L, LOC400027, GALNT4, NMRAL2P, LMBRD1, HAUS8, DNAL4, UBXN4, GPD1, ZNF747, NTNG2,
LOC100506385, P2RX1, VPS16, UBXN11, OR1F2P, ADGRG7, ASB16-AS1, ANKRD35, PIAS1, ANAPC2, PRAME, PPIG, YME1L1, FTSJ1, ITGAL, H2BC10, DDX49, RAC3, DHDH, FAS, RMND5B, SOS1, MAPT, RAP2A, PACSIN3,
C2orf15, LOC100130950, RPS28, BIN2, DNAAF2, RIMKLA, NEK10, ACAD8, MRGPRX2, TMEM229B, USP28, LOC90784, CLMN, MXRA7, FKBP1B, ATF1, TRIT1, TUBA4B, ISY1, ZSCAN23, TMEM101, ST20, SPMIP4, ATL1, RBAK-RBAKDN,
LRP12, KDELR1, TCTN1, TCP11, TSPAN7, SHQ1, SLA, SLFN5, SEMA4F, RETREG1, TSLIG1, NDUFA8, CFAP410, ATP5ME, PGPEP1, MRPL2, DEF8, ZNF594, FZD3, FUCA1, MTG2, POLR2I, SACK1D, PTPRU, LGALS2,
DNAJB5, HFM1, TMEM266, TMEM208, TCEAL3, DRC4, PPDPF, LAMP1, LOC100287482, MIR3165, FKBP15, NIT2, BST1, HABP4, SNAI3, LOC100506474, NRAS, ROPN1L, ZNF488, RTP3, DLX2, CFAP210, ZNF714, GADL1, MNS1,
MROCKI, NYAP1, NPLOC4, ZNF781, MACROD1, FAM66C, SF3A2, DHRS3, STAP1, HBEGF, KIRREL2, KIF23, FAM124A, COX4I1, ATRIP, PIK3CD-AS1, GPSM2, SCN2B, TLL2, GPATCH1, TANK, GUCY1B2, ERVK13-1, SLC25A38, SNRNP35,
KTI12, SNPH, LYST, BRD8, SRCAP, NKD1, PDGFRB, MIR648, PRR29, PAK2, RIC1, ALG3, HIGD2B, CYB5D1, SCPEP1, CCDC181, HRH3, CD46, CHRNB1, LINC01816, STRIP2, CREG1, ABCA5, GPS1, PALB2,
NEK5, CPLX3, LINC03040, DLX1, PCLAF, GSPT1, CA6, SLAMF8, CCDC28A, MIR210, LOC100505738, TMC8, NCSTN, SARS2, DNAJC17, CDH17, CCNDBP1, GEMIN6, SPATA2L, ACP2, IL17RE, H1-3, CIRSR, PSMD4, ZNF32,
IGFBP6, LOC100507582, KMO, GLT8D1, CFAP251, CTPS1, SH2D2A, DDX39B, NUB1, ARL4D, IL12RB1, PPP1R16B, CFAP263, FAM131A, CEP68, MAGEE1, ERMAP, TMEM120B, FAM81A, IGSF8, HAUS4, ZNF415, CD8A, PTCRA, DBIL5P,
DAAM1, LOC100129387, LOC100505687, SCN4B, LOC100499489, PCDHGC3, PROCA1, MYBL2, LOC100190938, TUFM, LYRM9, ALG1, FAN1, RNF24, CFAP53, NOP2, MKRN1, CAMTA2, SIRT4, ZNF2, SNRPC, MIR181B2, IKBKB, COQ9, MMP11,
PPARGC1B, CHST10, DNAJC27-AS1, LYPLA1, FAAH2, PPBP, ZNF268, CEP41, DRC2, SLC12A7, DGCR6, SH3PXD2B, TRIM6-TRIM34, CRYZL1, EMC10, THAP3, GPR161, TOM1L2, EPOP, MCF2L, NAA80, VAV1, LOC100268168, MYO9B, MIR3944,
ZNF69, SMPD1, PDE3B, PDPR, AMOT, LINC03042, DENND4B, ZNF497, BCAS4, ADAM15, TGFBRAP1, CMTM4, USP4, NBPF15, CHMP4A, LOC100130522, ARMH4, RAB4B-EGLN2, UBE2E1, TRIM21, JAZF1, SMIM20, SLC2A6, LINC02914, CASP3,
DESI1, BBS4, MIR1468, TECPR1, VPS37D, CEP89, NRDE2, CTSH, LOC100499227, ZNF570, RGS2, SLC16A5, MRPS24, CISD3, RHOQ, ZNF414, MAPK10, CD180, CLGN, SNORD69, HAVCR2, IQGAP2, ABCA11P, KIF14, CAMK1D,
PIPOX, EIF3G, ZBTB26, GAN, ABHD17A, ARNT, EIF4ENIF1, IL6R, KCNK6, TTTY16, EML6, C18ORF21, HAS3, DNTTIP1, IFT70A, PASK, IKZF3, ODAD4, GPAM, VRK2, MALSU1, NOS1AP, CARD19, NR1H2, REEP2,
EPHX1, TRAPPC12, ZNF510, SPAG1, CRACR2A, KLF7, SOCS4, ARHGAP10, TRA2B, CCDC163, OPTN, POLR2M, RDH11, ATRNL1, SERPINB2, SLC10A7, NAA38, LOC647323, ZFP90, ENTPD3-AS1, APOBEC3G, CTH, PHAX, ZNF836, UMODL1,
HEATR6, ONECUT1, CD52, DENND3, RBM6, C16orf54, TSC2, ZNF436-AS1, IL17D, METTL26, TRAPPC2, POU3F2, NEURL3, APOBEC3H, AHCYL2, PRDM1, MIR93, LOC81691, P2RY10, TSPAN33, TMEM126B, N4BP2L1, ATP6V0A1, MIR3913-1, HAGHL,
PKN3, MICAL3, MAPRE3, NLRP1, FRY, ATP6V0B, EIF5B, ZNF799, RAB6D, COX5A, WDHD1, SERGEF, PPAN, PABPC4, ERICH6, CLBA1, SCN8A, MASTL, SLC12A2-DT, PLEKHA6, SPATA4, PPM1H, SERF2-C15ORF63, PIGO, TMEM14C,
TMEM150A, CTSS, SLC25A53, MIR718, MIR3148, MICAL2, SLC30A4, KBTBD6, FBXO43, PROCR, F5, HOXC5, RITA1, ERBB3, ZBTB14, SLC29A1, FAM167A, FBXL6, ACTR3B, ZNF829, RBFOX2, NDUFAF8, MCM3AP-AS1, LINC00652, TTYH2,
PRRT3, UTP11, ELP4, RB1CC1, DNAJB14, CREB3L3, SUGT1P3, ADAMTS6, LINC00339, CDK2AP1, OLIG3, TDRKH, ABHD18, RAB4B, PODXL, CDC42BPG, LOC100507462, TESK2, TRUB1, MPND, SZRD1, PSCA, DISC1, RAET1K, C22orf15,
LOC100506233, RIT1, GK5, ATP5MJ, ARMCX6, AP1S1, LGALSL, DPEP1, BCL2L12, SNORD35B, ATF6B, ANXA2P2, HTR5A, KLHDC9, SEC13, ABHD4, ZNF169, ZNF683, FAIM2, KLHL26, CECR3, ZNF708, LRRIQ3, ACKR3, DLEC1,
ACO2, B3GAT3, FRS3, ID2, UNC50, CEMP1, BTN3A2, C15orf62, ZNF514, GAA, DPEP2, FBXL4, PHF20, PCDHB14, CLCC1, PLAAT4, MIR4461, LNPK, COBLL1, TRMT61A, SEC24C, FICD, COX15, VTRNA1-1, PDIA5,
UBTF, FMO4, CCDC122, SLC9B1, SAMD8, HSDL2, HMGA1, MRPL38, LOC100506388, LCE3A, ANKRD26, MPI, TMEM145, POP5, SNORD18C, AMPD3, ERCC6L, AGBL5, MELTF, ZNF649, LTBP2, TMEM43, TRIM14, MAP1LC3B2, TRO,
BCL2L15, NFKBIZ, MBLAC2, CHRNB2, SLA2, GEM, MIR889, VASP, CARMIL1, ATP5MK, TEDC2, AZIN2, DENND6B, PCSK7, ATG2B, UBLCP1, ANKRD31, MIR378D2, TAS1R1, AKTIP, LOC282997, TASL, CDC20B, RNF144B, SEC61A2,
KLRB1, ZNF561, TMUB1, NFKBIE, TTC27, RIOK2, LOC729156, RPRML, ST20-MTHFS, NECTIN1, GFRA3, SLC39A11, COG7, PPFIBP1, LOC100505894, KRTAP16-1, NUDT17, RPSA2, LMTK3, FAM229B, HMCES, AOAH, PWP2, LOC257358, TAF13,
MRPL28, IL17A, STRA13, IGSF9, BCKDHA, GIPC1, MCRIP2, PRTFDC1, LOC100287765, ATP1B2, YIF1B, TMIGD2, CST7, BSG, MMP9, ABCG4, MIR4757, RUNX3, ZNF646, TNFRSF1B, KCNH3, CCDC83, SHARPIN, MIR875, TBX21,
AMPD2, FLJ42393, SLC30A9, PLGRKT, KRTAP5-6, LRCH3, CLCA1, YIPF1, DPH5, TOMM22, MC4R, TTC16, UBE3D, SLC48A1, PRKAG1, L3HYPDH, CHCHD4, DCTN5, ANXA9, GPC3, SNX32, PIP5K1C, ZNF438, IFI35, ID1,
L2HGDH, ATMIN, ICOSLG, MX1, AIDA, RNF122, ITGA3, ABRAXAS2, CHRNA3, C17orf75, NXF3, SPAG4, SNORA44, BANF1, ICAM3, LOC100129845, E2F1, TMEM127, KCTD10, PLEKHA3, EML1, CCDC167, DSTN, TMEM53, CABP1,
MEIG1, LTC4S, ACOX3, PDE4DIP, GID4, PRXL2A, RUFY4, TREML2, TESMIN, FGF18, RPL4, HLA-E, SELP, BRWD1-AS1, RPL28, SGTB, HECA, RBM43, CPSF4, PMM2, ABCA7, LRP4, KLHDC8B, LACC1, C10orf55,
MGC16275, FLOT2, SASS6, TP53INP2, ZNF10, DYNC2LI1, SPATA20, ATG2A, UNC5B, CRLF2, NTHL1, CXCL8, ASB13, VPS11, C10orf95, OTUD6B, CYSRT1, PTPA, EMC3, SNAPC5, NEK9, SLC18B1, LHFPL5, MLLT10P1, DHX38,
TIMM10B, TXNRD3, MIR23B, STON1-GTF2A1L, C3AR1, GTF2IRD1, IER5, SNORA47, GOLT1B, SLC12A9, RENBP, MICAL1, WWP2, TRMT10C, GTF3C3, NAPSA, SMYD5, OFD1, RTEL1, ABCA3, MGAT5, KRT10-AS1, CLPP, LSM3, CPNE2,
OLFML2B, CCDC146, PLEKHJ1, MRPL21, NEU1, TBCB, C16orf46, NICOL1, ZNF252P-AS1, RABGGTA, RELB, RBM12, APBB3, ITGA6, GOLGA7B, TJP2, LZIC, ESRRA, PSMG3-AS1, ZSWIM5, PIGZ, ZNF878, NXN, CACNA1C, TMEM272,
CHCHD10, SLC25A22, ATG5, LTBP3, TMEM138, TMOD1, SRSF8, TBL1X, LOC100270804, MIR4434, TRAPPC11, ZNF528, C2CD3, LPIN2, NDUFS3, MIR1908, COX8A, TMEM161B, TBC1D4, PIGY, AXDND1, CHMP6, TTC5, GLIPR1L1, MOV10,
BTBD9, DNAJC15, ALKBH6, AGBL2, ZNF177, PPIL6, FSD1, FPGT-TNNI3K, GJC3, RPS23, VNN2, TOX4, MIR4282, HSPB6, IFITM2, ICAM4, ARHGAP1, CD4, EXOC6B, COA5, TUBE1, LOC100505876, TLR6, DBI, DACT3,
EEFSEC, RABL3, PRNP, CENPBD1P, TTC39C, CCDC180, DHRS4L1, RALGPS1, GET4, CDK10, HDHD3, SETBP1, PNPLA7, ZNF81, ZC3HC1, ZNF568, CRAT, ATL2, NLRP3, RETREG2, BICRA, OAZ3, DNAH3, SCAMP1, SECISBP2L,
C5orf24, HAGH, GAPVD1, CEACAM1, MBLAC1, DLL1, CD19, PRDM11, CKAP4, ATP2C1, ITPKA, METTL22, COX14, PCYOX1L, SNORA80B, LRRC23, PTPRF, SNORD27, SLC9A3-OT1, TYW5, CARD8-AS1, PHF1, ZNF653, BIN1, MIR1227,
KDM5B, THG1L, NOC2L, CHURC1, FBXO6, GIMAP4, HSD17B14, BAG1, TNFAIP1, TSPAN4, PNKP, GPN1, SEMA3A, LOC285965, TIMCC, RIC8A, LINC02908, FXYD5, LOC100128881, LOC100131655, CFL2, TSPAN3, CCR3, LOC100499484, TIGD7,
NRROS, TAF1C, TTC19, FLT3LG, PLCD3, TMED1, PKN1, SLC4A4, CDON, ECE2, RTEL1-TNFRSF6B, FLRT3, MED31, IFI44L, SLC22A4, CD320, CLTCL1, LOC339290, ENDOG, BCCIP, PLEKHH1, IFI27L2, LNP1, DPF2, TUBA8,
SLX1A-SULT1A3, GMDS, SNHG32, LOC253039, TSFM, PGAP3, PRR5-ARHGAP8, LAT, SLC8A2, MRPS18C, BBS12, LINC00471, MVK, NEURL2, AKR1A1, TARBP2, IFT20, C1QL4, RBPJ, CDC42EP3, UBE2D4, IRAK1, DHRS7B, PPME1, ADSS1,
FOXO1, TMEM205, ANKDD1A, SPARC, PDGFRL, SKIDA1, NACC1, RETN, MRPL51, CIAPIN1, ZCCHC9, APOBEC3B, PRORP, ABLIM2, SELENON, MAPKAPK5, IMMP1L, ACOT8, MIR212, TEX9, HELZ2, ACSL1, GPER1, LOC643770, DDX3X,
SLEAR, HDAC11, KCNAB2, DDX59, MZB1, ZNF280C, PTOV1, BTBD6, TRPM2, XRCC6, RPP25L, DRAM1, MOK, ISOC2, GPC4, FLJ44635, CREG2, C11ORF48, PRDX1, NDUFA7, BMS1P4, C1orf56, CLIC3, SPP1, PCDHGB2,
LIX1, KLC4, MTA1, FTX, DPH1, ZSWIM4, HIP1, SMARCD3, CHCHD6, TLE6, NHP2, HRH2, TRAP1, ERLIN1, RAB30, MIS18BP1, GADD45G, PCED1A, MOB3B, ZNF572, MRPS23, DDO, NPHP4, LIMD2, USP18,
MAPK8IP1, METAP1D, SPATA17, SDHB, LOC387723, FAM151B, SLC39A6, SPATA33, PDLIM7, TAF6L, OTULINL, BST2, LOC100630923, THUMPD1, MIR3609, PHLDA3, PSMA1, NOP16, TMEM91, PRF1, SORL1, SCMH1, PSMG3, MCRIP1, EEF1DP3,
CCZ1B, FHIP2B, DYNLT3, FBXL9P, RPGRIP1L, MIR1470, SLX1B-SULT1A4, ACAP3, ATP6V0D1, CDH24, MAFB, FTL, DNAJB2, KREMEN2, MIR3615, LOC284385, CIMIP2C, POU2AF1, DPYSL2, DNAJC18, BLVRA, CNIH2, FCHO2, HOXC4, LOC100233209,
NR2F1-AS1, COG2, RAPGEF3, LZTR1, CXCL1, AP2A2, CCDC121, SNX1, CAPN1, SSNA1, H4C5, UROD, CYP51A1, PRDX5, ZHX2, COQ10A, FLT4, SIGLEC15, OGN, DKFZP434A062, PLXNA2, HOXC6, ZNF30, RNF224, FKBP11
